# PTCSC2 (papillary thyroid carcinoma susceptibility candidate 2)

Organism: Homo sapiens
Source: LncTarD

Negatively regulated targets (1):
- FOXE1 (forkhead box E1): Papillary thyroid carcinoma, interact with protein, p53 signaling pathway(-);predisposition(-); PMID 28049826
